# MP_DECREASED_CIRCULATING_UREA_LEVEL

Organism: Mus musculus
Source: MSigDB 2026.2.Mm, Mammalian Phenotype Ontology

any reduction in the blood of the amount or concentration of urea (carbonyl group with two C-bound amine groups)

Members (104):
- C1qa (complement component 1, q subcomponent, alpha polypeptide)
- Nfic (nuclear factor I/C)
- Tbr1 (T-box brain transcription factor 1)
- Ehhadh (enoyl-Coenzyme A, hydratase/3-hydroxyacyl Coenzyme A dehydrogenase)
- Rnf180 (ring finger protein 180)
- Il1r1 (interleukin 1 receptor, type I)
- Dyrk1b (dual-specificity tyrosine phosphorylation regulated kinase 1b)
- Atp13a3 (ATPase type 13A3)
- Ap1s2 (adaptor-related protein complex 1, sigma 2 subunit)
- Mib2 (mindbomb E3 ubiquitin protein ligase 2)
- Ddr2 (discoidin domain receptor family, member 2)
- Cyp7a1 (cytochrome P450, family 7, subfamily a, polypeptide 1)
- Cxcr3 (C-X-C motif chemokine receptor 3)
- Hipk4 (homeodomain interacting protein kinase 4)
- Synrg (synergin, gamma)
- Rab36 (RAB36, member RAS oncogene family)
- Cops7a (COP9 signalosome subunit 7A)
- Bag3 (BCL2-associated athanogene 3)
- Tmem72 (transmembrane protein 72)
- Pip4k2c (phosphatidylinositol-5-phosphate 4-kinase, type II, gamma)
- Me2 (malic enzyme 2, NAD(+)-dependent, mitochondrial)
- Bhmt (betaine-homocysteine methyltransferase)
- Col1a2 (collagen, type I, alpha 2)
- Usp21 (ubiquitin specific peptidase 21)
- Cnbp (cellular nucleic acid binding protein)
- mt-Tl1 (tRNA leucine 1, mitochondrial)
- Syk (spleen tyrosine kinase)
- Smad3 (SMAD family member 3)
- Cyp4b1 (cytochrome P450, family 4, subfamily b, polypeptide 1)
- S2bpcox16 (synaptojanin 2 binding protein Cox16 readthrough)
- Peak1 (pseudopodium-enriched atypical kinase 1)
- Nmur1 (neuromedin U receptor 1)
- Slc6a20b (solute carrier family 6 (neurotransmitter transporter), member 20B)
- Gnb2 (guanine nucleotide binding protein (G protein), beta 2)
- Pbx3 (pre B cell leukemia homeobox 3)
- Rapgef3 (Rap guanine nucleotide exchange factor (GEF) 3)
- Abcg2 (ATP binding cassette subfamily G member 2 (Junior blood group))
- Gpc4 (glypican 4)
- Pfkfb2 (6-phosphofructo-2-kinase/fructose-2,6-biphosphatase 2)
- Fbxo10 (F-box protein 10)
- Acss2 (acyl-CoA synthetase short-chain family member 2)
- Naalad2 (N-acetylated alpha-linked acidic dipeptidase 2)
- Il2ra (interleukin 2 receptor, alpha chain)
- Cd44 (CD44 antigen)
- Man2a1 (mannosidase 2, alpha 1)
- Serpina3k (serine (or cysteine) peptidase inhibitor, clade A, member 3K)
- Camsap3 (calmodulin regulated spectrin-associated protein family, member 3)
- Cenpo (centromere protein O)
- Sirpa (signal-regulatory protein alpha)
- Spink12 (serine peptidase inhibitor, Kazal type 12)
- Kif1b (kinesin family member 1B)
- Ubap2 (ubiquitin-associated protein 2)
- Rsad1 (radical S-adenosyl methionine domain containing 1)
- Psat1 (phosphoserine aminotransferase 1)
- Apbb1ip (amyloid beta precursor protein binding family B member 1 interacting protein)
- Kcnd3 (potassium voltage-gated channel, Shal-related family, member 3)
- Sik3 (SIK family kinase 3)
- Mep1b (meprin 1 beta)
- Dnase1 (deoxyribonuclease I)
- Il10ra (interleukin 10 receptor, alpha)
- Cd209a (CD209a antigen)
- Dgkh (diacylglycerol kinase, eta)
- P3h1 (prolyl 3-hydroxylase 1)
- Deup1 (deuterosome assembly protein 1)
- Cldn13 (claudin 13)
- Neil2 (nei like 2 (E. coli))
- Ywhab (tyrosine 3-monooxygenase/tryptophan 5-monooxygenase activation protein, beta polypeptide)
- Ehmt1 (euchromatic histone methyltransferase 1)
- Micos13 (mitochondrial contact site and cristae organizing system subunit 13)
- Mtor (mechanistic target of rapamycin kinase)
- Fam110b (family with sequence similarity 110, member B)
- Stxbp4 (syntaxin binding protein 4)
- Liat1 (ligand of ATE1)
- Ubr1 (ubiquitin protein ligase E3 component n-recognin 1)
- Aif1 (allograft inflammatory factor 1)
- Dmp1 (dentin matrix protein 1)
- Nol9 (nucleolar protein 9)
- Bdkrb2 (bradykinin receptor, beta 2)
- Slc14a2 (solute carrier family 14 (urea transporter), member 2)
- Mettl5 (methyltransferase 5, N6-adenosine)
- Spsb2 (splA/ryanodine receptor domain and SOCS box containing 2)
- Dock2 (dedicator of cyto-kinesis 2)
- Rev3l (REV3 like, DNA directed polymerase zeta catalytic subunit)
- Vsig8 (V-set and immunoglobulin domain containing 8)
- Tatdn3 (TatD DNase domain containing 3)
- Tnxb (tenascin XB)
- Grhl3 (grainyhead like transcription factor 3)
- Cyba (cytochrome b-245, alpha polypeptide)
- Scaper (S phase cyclin A-associated protein in the ER)
- Stk32c (serine/threonine kinase 32C)
- Slc25a1 (solute carrier family 25 (mitochondrial carrier, citrate transporter), member 1)
- Fam117b (family with sequence similarity 117, member B)
- Casc3 (exon junction complex subunit)
- Vdr (vitamin D (1,25-dihydroxyvitamin D3) receptor)
- Wdr83 (WD repeat domain containing 83)
- Tardbp (TAR DNA binding protein)
- Adss2 (adenylosuccinate synthase 2)
- Dnase1l2 (deoxyribonuclease 1-like 2)
- Enc1 (ectodermal-neural cortex 1)
- Evc2 (EvC ciliary complex subunit 2)
- Pde1a (phosphodiesterase 1A, calmodulin-dependent)
- Ppp6c (protein phosphatase 6, catalytic subunit)
- Gstcd (glutathione S-transferase, C-terminal domain containing)
- Pla2g7 (phospholipase A2, group VII (platelet-activating factor acetylhydrolase, plasma))

Exact source: MP:0014811
